Gene set: maml1
Species: Homo sapiens
Database: Harmonizome dataset GeneRIF Biological Term Annotations
Description: mastermind-like 1 (Drosophila). This protein is the human homolog of mastermind, a Drosophila protein that plays a role in the Notch signaling pathway involved in cell-fate determination. There is in vitro evidence that the human homolog forms a complex with the intracellular portion of human Notch receptors and can increase expression of a Notch-induced gene. This evidence supports its proposed function as a transcriptional co-activator in the Notch signaling pathway. [provided by RefSeq, Jul 2008] (NCBI Entrez Gene Database, 9794)
Set type: biological term
Association: gene-biological term associations from literature-supported statements describing functions of genes
Measurement: association by literature curation

Genes (12):
- TP53 (tumor protein p53)
- NOTCH4 (notch receptor 4)
- SNAI1 (snail family transcriptional repressor 1)
- MAML1 (mastermind like transcriptional coactivator 1)
- TWIST1 (twist family bHLH transcription factor 1)
- EGR1 (early growth response 1)
- CTNNB1 (catenin beta 1)
- RBPJ (recombination signal binding protein for immunoglobulin kappa J region)
- NOTCH2 (notch receptor 2)
- NOTCH3 (notch receptor 3)
- MEF2C (myocyte enhancer factor 2C)
- NOTCH1 (notch receptor 1)
